# PMC8141444-jitc-2020-001335supp005.xlsx-UNC-0638 Response signatures-Up By UNC-0638

Organism: Homo sapiens
Source: Enrichr library Rummagene signatures
Set type: gene sets mined from supplementary tables of open-access papers
Resource: https://rummagene.com/

Labelled up (55):
ALK, ARNT2, BRI3, CDC42EP3, CDK5R2, CHRNA3, CHRNB2, CPE, CPS1, DCX, DDX5, DHCR24, EBP, FABP3, FADS1, FHAD1, FNIP2, GDAP1, GRINA, HGSNAT, LAMB2, LSS, MAN1A2, MICAL2, MXD4,
NEFM, NFKBIA, NPAS3, NSG2, PKIB, PTPRO, PYGO2, QPRT, RRAGC, SCAMP5, SCG3, SELENOW, SERINC2, SLC2A6, SLC6A17, SNAP25, SSTR2, STMN2, STRA6, STX3, TIMP2, TM7SF2, TMEM198, TMPRSS15, UAP1L1,
ULK3, VSTM2A, XKR9, ZNF428, ZNF503

Study: PMC8141444
